RAB30 (Homo sapiens): relations recorded in MSigDB transcription factor motif sets

RAB30 has its expression controlled by ARNT; ATF3; BACH1; BACH2; CEBPA; ETV4; FOXF2; FOXO4; GFI1; HNF1A; HSF2; JUN; LEF1; MAX; MYC; MYCN; NF1; NR3C1; PAX4; PGR; REPIN1; RUNX1; SREBF1; SRF; TAL1.
RAB30 has its expression controlled by TCF3; TEAD1; TFAP4; TFCP2.